Set: TMEM38B IDG ionchannel ARCHS4 coexpression
Species: Homo sapiens
Database: Enrichr library ARCHS4 IDG Coexp
Set type: genes whose expression correlates most with the named gene across public RNA-seq samples
Resource: http://amp.pharm.mssm.edu/archs4

Genes (299):
MYL1, NDUFC1, MLIP, STAC3, TCAP, LRRC39, CYB5R1, PSMC1P1, ACTN2, PFKM, FSD2, ZNF106, AC013461.1, PSMC1P2, RP11-766F14.2, EIF3M, DDIT4L, TPM2, PGAM2, SNRPD2, ETFDH, CACNG1, RP11-420K14.3, ASB12, TRIM72,
CEP70, PCNPP3, UCP3, FITM1, TNNC1, CTNNA3, METTL5, PFKFB1, DES, XPO4, PHKG1, DHRS7C, NRAP, RPL31, ATP2A1, ABCB7, DNAJC19, ENO3, KBTBD12, PDHX, RPL7P3, TNNT3, BCCIP, SUMO2P7, PRDX3,
SVIL, GUCY1B1, ANO5, HJV, SFR1, FILIP1, VDAC3, NMRK2, AC096949.1, UNC45B, LDB3, LRRC14B, ABI1, MYOT, CUTC, NIPSNAP2, ADPRHL1, COX15, ADSS1, PYGM, AMPD1, NT5C1A, MYOM2, TACC2, PARP2,
KLF7P1, MYLK2, SLC25A4, CMYA5, RPL15, CASQ2, ANKRD2, KLHL40, COX7A1, EXOSC5, RBMXP1, SRP54, COQ5, MYOZ2, STRN3, MYPN, TNNI1, NDUFB5, SGCA, ZYG11B, SMCO1, MYBPC2, CACNA1S, RBM24, CFL2,
C9orf43, XIRP1, DLD, MUSTN1, PRKAG3, DUSP29, NBEAL1, SRL, CAPZA2, AOX3P, PRKAA2, ASB11, MB, TAF7, FBXO40, IDI2, MYL11, NDUFS1, MPC2, MYF6, FHL1, ASB5, MYBPC1, COQ8A, PRKG1,
TRPC2, ART1, CKMT2, TSN, PLPP7, SP4, MRPS22, MYOM1, PHTF2, TMOD4, ASB10, RPL7, UNC50, CHCHD3, SGCG, WI2-1896O14.1, PPDPFL, AGBL1, TMEM52, SLN, MLF1, PPP1R3A, TTN, NPHP1, ZFAND1,
CAP2, ANGPT1, COX6A2, ACAT1, LRRC2, ANKRD39, CRBN, FAM30B, SMYD1, CSRP3, SYPL2, PYGO1, TIMCCP1, CASQ1, TNNT1, XIRP2, MYLK4, BLTP3B, MSS51, FBP2, ART3, RP11-692N5.2, AGL, SMPX, ZNF223,
IQCB1, SYPL1, CORO6, SH3BGR, APOBEC2, VGLL2, MYH7, TMEM14C, STYXL2, ACTN3, JPH2, ATP5PB, PGM1, OBSCN, JPH1, PDLIM3, DARS1, IQCB2P, RPL3L, ATP1B4, TRDN, KLHL31, LRRC30, CKM, SPAG16,
DUSP13B, RSL1D1, KCNJ11, MYOM3, TMED4, ACTA1, IFT74, GHITM, FAM30C, MYOZ3, SUCLA2, MYH1, DCAF6, NOAZFP, ACADM, THNSL1, ENY2, COX7B2, PPP1R3C, MYADML2, OR51J1, ALPK3, RP11-562A8.1, CAPN3, USP13,
ABRA, FHL3, TSPYL1, KLHL38, MDH2, NAA50, KLHL41, CA3, RP11-451G4.2, BCAS2, LYPLA1, TRIM63, FABP5P3, SDHAF3, SMTNL2, MSRB3, MYH2, ANKRD23, C10orf71, GAMT, DMD, RP11-252I14.1, SNRPA1, C19orf47, MDH1,
PHKA1, PEBP4, PHYH, PDE4DIP, LMOD2, POPDC3, CYCS, RYR1, KCNJ12, ARL1, PERM1, NEB, SDHB, SMTNL1, CD34, MMUT, MYOZ1, MYO18B, YIPF7, TXLNB, ZNF420, SCN4A, SGCD, SYNPO2L, SMIM30,
TNNC2, PSMD12, RHEB, RPS4XP18, RP11-754I20.3, CNBP, MYL2, TRIM54, MAP7D3, BTBD1, ASB2, CLCN1, MYL3, HRC, CH17-472G23.4, TAF9, TMEM38A, SMIM10, CAV3, TNNI2, HSPB8, CAND2, DYNLT5, NNT
